GO term: cellular detoxification of aldehyde
Species: Sus scrofa
Database: Gene Ontology annotations
Description: Any process carried out at the cellular level that reduces or removes the toxicity of an aldehyde. These may include transport of aldehydes away from sensitive areas and to compartments or complexes whose purpose is sequestration of the toxic substance.
Identifier: GO:0110095
Parent terms: is a cellular detoxification; part of cellular response to aldehyde
Child terms with annotated genes: formaldehyde catabolic process (3); cellular detoxification of methylglyoxal (4)
Aspect: biological process
Evidence codes: IBA biological aspect of ancestor; IEA electronic annotation; ISS sequence or structural similarity

Genes annotated directly (2):
- AKR1A1 (aldo-keto reductase family 1 member A1): involved in, IEA; ISS
- ALDH2 (aldehyde dehydrogenase 2 family member): involved in, IBA

Genes annotated directly: involved in, IEA (4):
- ALDH3A1 (aldehyde dehydrogenase 3 family member A1)
- RDH12 (retinol dehydrogenase 12)
- RDH11 (retinol dehydrogenase 11)
- ALDH1A1 (aldehyde dehydrogenase 1 family member A1)

Further genes annotated to more specific terms (7):
ADH4, ADH5, ESD, GATD1, HAGH, HAGHL, PNKD
